Organism: Homo sapiens
Source: Enrichr library PFOCR Pathways 2023
Set type: genes read from a pathway figure of a published paper
Resource: https://pfocr.wikipathways.org/

Genes (15):
AR, CCNE1, CDC42, CDK2, CDK6, E2F5, EGFR, EZH2, FMNL2, FOXO3, ITCH, JAK1, LATS1, STAT3, VEGFA

Gene list: PMC6102867 F2
Study: PMC6102867
